# SETASTINE

Organism: Homo sapiens
Source: Probes & Drugs

Targets (15):
- ACHE (acetylcholinesterase (Yt blood group)): biochemical pActivity 5.02
- ADRA1A (adrenoceptor alpha 1A): cellular pActivity 4.55
- ADRA2A (adrenoceptor alpha 2A): biochemical pActivity 5.1
- CHRM1 (cholinergic receptor muscarinic 1): cellular pActivity 6.31
- CHRM2 (cholinergic receptor muscarinic 2): biochemical pActivity 6.41
- DRD1 (dopamine receptor D1): biochemical pActivity 5.16
- DRD3 (dopamine receptor D3): biochemical pActivity 6.37
- HRH3 (histamine receptor H3): biochemical pActivity 4.63
- HTR1A (5-hydroxytryptamine receptor 1A): biochemical pActivity 5.02
- KCNH2 (potassium voltage-gated channel subfamily H member 2): biochemical pActivity 6.85
- OPRM1 (opioid receptor mu 1): biochemical pActivity 5.44
- SLC6A2 (solute carrier family 6 member 2): biochemical pActivity 5.24
- SLC6A3 (solute carrier family 6 member 3): biochemical pActivity 5.53
- SLC6A4 (solute carrier family 6 member 4): biochemical pActivity 4.68
- TBXA2R (thromboxane A2 receptor): cellular pActivity 5.05
